# autosomal recessive autoinflammation, panniculitis, and dermatosis syndrome

Organism: Rattus norvegicus
Source: Alliance of Genome Resources disease annotations
Evidence codes: IEA electronic annotation

An autoinflammation, panniculitis, and dermatosis syndrome characterized by neonatal onset of recurrent fever, erythematous rash with painful nodules, painful joints, and lipodystrophy and has material basis in homozygous or compound heterozygous loss-of-function mutation in the OTULIN gene on chromosome 5p15.

Associated genes (1):
- Otulin (OTU deubiquitinase with linear linkage specificity): implicated via orthology, IEA based on OTULIN (Hsa)

Identifier: DOID:0080163
Synonyms: AIPDS; AIPDSB; infantile-onset periodic fever-panniculitis-dermatosis syndrome; ORAS; OTULIN-autoinflammatory syndrome; OTULIN-related autoinflammatory syndrome
Parent terms: is a autosomal recessive disease; is a autoinflammation, panniculitis, and dermatosis syndrome; is a Hereditary Autoinflammatory Diseases
